Organism: Homo sapiens
Source: Enrichr library Rare Diseases AutoRIF Gene Lists
Set type: genes associated with a disease
Resource: https://amp.pharm.mssm.edu/geneshot/

Genes (38):
IKBKE, MAL, GBP5, CYLD, NUCLEOLIN, MTOR, DAP, TRAC, TPM3, ANG, IKBKG, RACK1, PDC, CEP350, TBK1, PLAG1, TRAF2, CD40, SIGIRR, MYD88, BOLL, AIM2, CD14, MAP2K7, CHUK,
TES, BNIP3, IFI16, IKBKB, REN, TANK, LBP, TIRAP, MAVS, ULK1, HIF1A, DDX41, CBLIF

Gene list: Trichoepithelioma multiple familial 1
